Organism: Danio rerio
Source: ZFIN single-gene phenotypes, by affected structure or process
Aspect: zebrafish anatomy

Genes whose perturbation gives this phenotype (4):
- foxi3a (forkhead box I3a): (decreased amount) WT + MO6-foxi3a ZDB-PUB-070625-18
- foxi3b (forkhead box I3b): (decreased amount) WT + MO5-foxi3b ZDB-PUB-070625-18
- mafba (MAF bZIP transcription factor Ba): (decreased amount) mafba<hzu17/hzu17> ZDB-PUB-211129-55
- mib1 (MIB E3 ubiquitin protein ligase 1): (aggregated) mib1<ta52b/ta52b> ZDB-PUB-070625-18; (irregular spatial pattern) mib1<ta52b/ta52b> ZDB-PUB-070625-18; (spatial pattern) mib1<ta52b/ta52b> ZDB-PUB-070625-18

Phenotype: ionocyte progenitor cell
A cell that will become an ionocyte. Ionocyte progenitor cells develop from epidermal stem cells in the ventral ectoderm that are DeltaC and Tp63 positive.
Identifier: ZFA:0007123
Synonyms: ionocyte progenitor cells
Parent terms: is a anatomical entity; is a cell
